ISOKAEMPFERIDE
Homo sapiens, DGIdb

Targets (11):
- ADAMTSL4-AS1 (ADAMTSL4 antisense RNA 1): DTC
- APEX1 (apurinic/apyrimidinic endodeoxyribonuclease 1): DTC
- BAZ2B (bromodomain adjacent to zinc finger domain 2B): DTC
- FEN1 (flap structure-specific endonuclease 1): DTC
- KDM4A (lysine demethylase 4A): DTC
- POLB (DNA polymerase beta): DTC
- POLH (DNA polymerase eta): DTC
- POLI (DNA polymerase iota): DTC
- POLK (DNA polymerase kappa): DTC
- RECQL (RecQ like helicase): DTC
- WRN (WRN RecQ like helicase): DTC
